Organism: Homo sapiens
Source: ChEA3 tissue library, innate immunity
Content: genes co-expressed with the factor in samples of this tissue

Co-expressed genes (300):
ATP5PBP1, RP11-5N19.3, RP11-527L4.9, KRT18P59, OR4A49P, RP11-256K7.1, WFDC8, ALPP, CCR9, RPS17P13, RPL7P52, RP11-77K12.5, CTC-412M14.5, BOLA2P3, FGFR3P5, RP11-208G20.3, LARP7P4, CSN1S2AP, RP11-552J9.14, RP11-508N12.3, RP5-1003J2.4, COX7BP2, OR4A46P, MRPS21P2, RP11-344N17.13,
RP11-346C16.6, OR2G3, RP11-621H8.1, MRGPRE, RP11-57A24.2, RP11-44K6.5, REXO1L6P, LY6G6F, MTND1P35, RPL7P29, MKRN6P, AC093166.1, RP11-57G10.1, ADAM1A, OCM, XIRP2, RP11-578F21.3, TSEN2, RP11-30L15.4, CNN2P2, RP11-347C12.12, RP11-927P21.12, PDLIM1P1, SEPTIN7P6, ANKRD55,
RP11-15E1.6, RPL6P7, RP11-449H3.1, AAAS, RPL7P31, RP11-59O2.1, PRELID1P3, CCDC190, DUX4L34, FP325317.1, PMPCAP1, RS1, KRT18P5, MYO1H, RP11-494K3.2, RP11-457K10.2, RP11-381O7.3, ZNF613, ADAMTS13, RP1-179N16.3, STAB2, PCDHB19P, ZNF541, RP11-164H5.1, AKR1B1P7,
RPL12P16, RP11-126F18.2, RP11-972K6.1, RP11-313M3.1, AC010412.1, AC022405.1, PON3, RPL23AP11, DCLRE1CP1, RP11-170M17.2, RPL23AP32, RP11-501C14.7, PPP1R42, LGALS9B, AC105402.3, CX3CR1, MYOZ3, WI2-89927D4.1, C1QTNF7, RPL7P36, RP11-162A12.3, AC138649.1, FTLP14, KB-226F1.4, RP11-21G15.1,
TSTD3P, HNRNPA3P8, PRPH2, LSP1P1, FAM221B, CLDN19, IGLV1-62, RPSAP37, GPR174, SAP18P3, RP11-460N20.3, NIFKP3, CIR1P3, GHRHR, UGT2B10, CTA-292E10.7, RPL30P13, RP11-320J16.1, SEPTIN7P4, OR4D1, RP11-467L19.8, OR52V1P, SLC2A7, LRRC34P2, DUX4L32,
DUX4L47, OR2T34, OR8G1, GUSBP4, AC005189.6, ZNF433, ZNF77, RP11-402G3.6, YIPF7, HMGB3P1, PIK3R6, ZSCAN20, ST6GALNAC1, CCR6, KRT43P, RPL21P103, TJP3, RBPJP7, IL1RAPL2, AC145141.1, RP1-228H13.2, RPL23AP71, AC069154.4, RBPJP5, INPP5B,
RPL35AP32, SPDYE19P, TSHR, RPL23AP25, MYL10, RPS23P6, KCNH7, ZNF234, RP11-807C20.2, KRTAP3-1, FAM110A, SLC5A4, NIFKP1, RP1-102G20.4, AKR1B10, SYNPR, HLA-DQB2, RBM46, RP11-403F21.4, ETF1P1, VCF2, OTOG, RPL5P15, RPL23AP51, AC007283.4,
RP11-94D20.1, CNN2P9, BANF1P2, KARS1P1, HFM1, SPMIP8, ZNF564, FANCF, RP4-814D15.2, RDH8, S100B, KATNBL1P6, EEF1GP4, PTMAP3, AC138645.2, RP11-208G20.2, UGT2B11, NUPR2, ZFP41, SPACA9, RPL23AP52, TMEM232, PCDHB13, AC073464.7, TASP1,
SMPDL3B, RP3-418A9.3, LGALS9C, HCRTR2, ZFP82, ATP6V1E2, OSGEP, RP11-263K19.8, ZNF93, PDZD9, SMIM18, ITPKA, RCC2P7, HNRNPMP1, FUNDC2P4, LDHAP2, POLE3, NIP7P3, CACNA2D3, CATSPERQ, FAR2P4, RP11-529F4.1, SMG1P5, RCC2P4, TESMIN,
CAMKMT, ERVFRD-1, BTF3P5, TPO, C9orf153, LGALS4, DSCR8, CCDC144CP, RDM1, GSTA9P, RPS2P1, CTD-2651B20.5, RSPRY1, MRPS18B, AC006026.1, ZFP64, RP11-236F9.2, SPNS3, HNRNPCP8, TNRC18P3, ABC7-42391500H16.4, RP11-627K11.1, RP11-619A10.1, GOLGA6C, RP11-460N20.4,
C11orf65, RP1-168P16.3, HYAL4, AC013404.1, RP11-574E24.3, DYDC2, COQ5, CTD-2377D24.2, RPS2P28, RBM4B, RP11-240B13.2, WDR18, CHRNB4, C19orf33, NAT9, SULT6B1, TMEM198, GBA1LP, AC022210.2, HNRNPCP4, RP11-467J12.4, SMAGP, GCNT7, EPHB3, ASCL4,
AC133644.3, AL356585.1, AL356585.2, ZNF143, RPL7P6, XXYAC-YRM2136_A.2, GRK1, RP13-210D15.8, INTS4, RRH, POLRMTP1, RP11-460G11.2, RPL29P7, NUDT13, ATIC, DPH5, CCDC157, RP11-7D5.2, FBXO43, ZP2, RP11-407P15.1, PMS2P6, PNPLA5, MRPS9, RP11-465N4.2

Transcription factor: ZNF346 (zinc finger protein 346)
